VORUCICLIB
Homo sapiens, DGIdb

Targets (15):
- BRAF (B-Raf proto-oncogene, serine/threonine kinase): JAX-CKB
- CDK1 (cyclin dependent kinase 1): inhibitor; GuideToPharmacology
- CDK2 (cyclin dependent kinase 2): inhibitor; GuideToPharmacology
- CDK4 (cyclin dependent kinase 4): inhibitor; ChEMBL, GuideToPharmacology, TTD
- CDK5 (cyclin dependent kinase 5): inhibitor; GuideToPharmacology
- CDK6 (cyclin dependent kinase 6): inhibitor; GuideToPharmacology
- CDK8 (cyclin dependent kinase 8): inhibitor; GuideToPharmacology
- CDK9 (cyclin dependent kinase 9): inhibitor; GuideToPharmacology
- CSNK1G1 (casein kinase 1 gamma 1): inhibitor; GuideToPharmacology
- DYRK1B (dual specificity tyrosine phosphorylation regulated kinase 1B): inhibitor; GuideToPharmacology
- GSK3A (glycogen synthase kinase 3 alpha): inhibitor; GuideToPharmacology
- GSK3B (glycogen synthase kinase 3 beta): inhibitor; GuideToPharmacology
- LIMK1 (LIM domain kinase 1): inhibitor; GuideToPharmacology
- MAP2K2 (mitogen-activated protein kinase kinase 2): inhibitor; GuideToPharmacology
- PIM1 (Pim-1 proto-oncogene, serine/threonine kinase): inhibitor; GuideToPharmacology
